Organism: Homo sapiens
Source: ChEA3 tissue library, innate immunity
Content: genes co-expressed with the factor in samples of this tissue

Co-expressed genes (300):
N4BP1, DUSP5, TRIM26, USP18, RTCB, EPSTI1, PHF11, ACOT9, NMI, MX1, TENT2, CGAS, HERC5, IFIH1, SP100, NT5C3A, SERPINB9, PARP12, MX2, IFIT5, CASP10, HESX1, IFI44, GPR183, HERC6,
IFIT3, SLC16A10, CFLAR, XAF1, PI4K2B, DTX3L, PLSCR1, DYNLT1, CMPK2, CYRIA, IFI35, RNF144B, NFKB1, NAPA, TDRD7, SLFN12, ST8SIA4, IFIT1, SRGN, SAMD9, CYLD, ANO7L1, OAS1, MASTL, MB21D2,
DHX58, PARP9, RUBCN, ZNF277, ZNFX1, SHFL, RNF31, ARID5A, TNFSF10, RBM22, BLZF1, SNX6, TMEM50A, DDX60, TEC, NMRK1, SEC61B, INTS12, RSAD2, RTP4, MXD1, GALNT3, IFIT2, RIGI, STAT2,
CASP7, RP11-686D22.3, PARP14, CNP, SAT1, GTF2B, IGFBP4, EHD4, TRIM22, ERO1B, STX5, SAMD9L, ALG2, TMEM106A, RNF19B, LRRFIP2, EDEM1, OSER1, RIPK1, ETS2, C17orf67, UBE2F, SP140L, PUS10, PSMA2,
SERPINB1, SAMSN1, IER5, TICAM1, GADD45B, CTNNBL1, TNFAIP8, PPP3CC, SAP30BP, SIPA1L1, RUNX3, TRIM25, OAS2, C8orf76, SELENOK, MAD2L1BP, TNFSF18, C21orf91, PML, TLK2, TIPARP, TRADD, EXOSC9, BAZ1A, CD99P1,
NCOA7, TSPAN33, ZNF410, BST2, AMBRA1, NDST2, CASP4, DDX60L, TRIM5, B3GNT2, ARL5B, PNPT1, TXN, TAP1, PDE4B, MGAT2, SLC25A28, HBP1, CMAHP, TMEM62, RP2, COQ10B, BTG3, GTF2E2, OASL,
RGL1, ISG20, USP15, STX17, LAP3, ZNF394, RAB9A, PDGFRL, MAP3K8, WBP4, RELA, PARP10, ZNF267, VRK2, BAG1, DCUN1D3, CD38, CLIC2, RBM7, ELL2, MRPL32, UBE2Z, KCTD14, CCL23, RNF114,
ACSM4, ZNF222, GTPBP1, IL10RA, RP11-1036E20.7, CC2D1B, NECTIN2, SP110, C18ORF21, HELZ2, PCGF5, STX11, RDH14, OAS3, CCDC9, DNAJC1, PMAIP1, RNF213, STAT4, TASL, IL18RAP, SRP19, PDCD1LG2, SLC41A2, C3orf38,
FKRP, BCL2, CD80, CSRNP1, ELL, RBCK1, PDE7A, RBBP8, XRN1, HLA-E, TRIM38, TRANK1, SYTL3, PTPN1, FCGR2A, RP11-111K18.1, RABGEF1, TOR1B, MOV10, TRIM21, GPR132, FMO4, NOD1, BIRC2, TGIF1,
CD86, KRT18P22, TFEC, KMO, NFKB2, APOL1, ABTB2, BATF2, BCL3, HLX, TICAM2, C6orf47, SPINDOC, SMIM3, C4orf33, CTSC, TRIM34, DCP1A, BCL2A1, NEK3, MCOLN2, OTUD4P1, IFI27, SNX9, FYTTD1,
SLC38A5, HLA-F, VPS9D1, ZBTB42, MOB3B, ABRAXAS2, NFKBIA, NANS, SLFN5, TRAF1, FBXO6, NINJ1, CD163L1, IFI44L, CMTR1, CHST7, THAP2, GPR141, ARL8B, CDKN1A, JOSD1, HAPLN3, CD274, NEURL3, CYTH1,
CCNC, ABI1, HDX, TENT4A, CCR7, DYRK3, LCP2, RELB, CRHBP, ENY2, TAP2, CHRNB1, ATP10A, GNG5, DENND4A, IRF2, EIF2AK2, RNF149, ACSM5, NAT1, PPP4R1L, FOSL2, SLAMF7, RAB29, SOCS3

Transcription factor: CREM (cAMP responsive element modulator)
